# meiotic spindle organization

Organism: Xenopus laevis
Source: Gene Ontology annotations
Aspect: biological process
Evidence codes: IEA electronic annotation

A process that is carried out at the cellular level which results in the assembly, arrangement of constituent parts, or disassembly of the microtubule spindle during a meiotic cell cycle.

Genes annotated directly (2):
- aurka.L (aurora kinase A L homeolog): acts upstream of or within, IEA
- aurka.S (aurora kinase A S homeolog): acts upstream of or within, IEA

Further genes annotated to more specific terms (2):
ndc80.S, ndc80.L

Identifier: GO:0000212
Synonyms: meiotic spindle organisation; spindle organization during meiosis
Parent terms: is a spindle organization; is a meiotic cell cycle process
Child terms with annotated genes: meiotic spindle assembly (2)
